Organism: Homo sapiens
Source: Gene Ontology annotations
Aspect: cellular component
Evidence codes: IBA biological aspect of ancestor; IDA direct assay; IEA electronic annotation; ISS sequence or structural similarity

Genes annotated directly (18):
- AHI1 (Abelson helper integration site 1): located in, ISS
- BBS4 (Bardet-Biedl syndrome 4): located in, IDA PMID:17574030; IEA
- CEP89 (centrosomal protein 89): located in, IDA PMID:23789104
- CFAP69 (cilia and flagella associated protein 69): is active in, IBA | located in, ISS; IEA
- DRD1 (dopamine receptor D1): located in, IDA PMID:20531939; IEA
- DRD2 (dopamine receptor D2): located in, IDA PMID:20531939
- DRD5 (dopamine receptor D5): located in, IDA PMID:20531939; IEA
- ERICH3 (glutamate rich 3): located in, IDA PMID:31712586
- GLI2 (GLI family zinc finger 2): located in, IDA PMID:20154143; IDA PMID:38968120
- GLI3 (GLI family zinc finger 3): located in, IDA PMID:20154143; IDA PMID:38968120; IEA
- KIF3A (kinesin family member 3A): is active in, ISS
- NPHP4 (nephrocystin 4): is active in, IBA | located in, IEA
- PKD1L1 (polycystin 1 like 1, transient receptor potential channel interacting): located in, IDA PMID:24336289
- PKD2L1 (polycystin 2 like 1, transient receptor potential cation channel): located in, IDA PMID:24336289
- RAB8A (RAB8A, member RAS oncogene family): located in, IDA PMID:17574030; IDA (part of retinal pigment epithelial cell) PMID:24648492; IEA
- SEPTIN2 (septin 2): located in, IDA (part of retinal pigment epithelial cell) PMID:23572511
- SEPTIN7 (septin 7): located in, IDA (part of retinal pigment epithelial cell) PMID:23572511
- SEPTIN9 (septin 9): located in, IDA (part of retinal pigment epithelial cell) PMID:23572511

Genes annotated directly: located in, IEA (9):
- GALR3 (galanin receptor 3)
- GLI1 (GLI family zinc finger 1)
- GLIS2 (GLIS family zinc finger 2)
- GPR83 (G protein-coupled receptor 83)
- IFT140 (intraflagellar transport 140)
- NPY2R (neuropeptide Y receptor Y2)
- RPGRIP1 (RPGR interacting protein 1)
- SUFU (SUFU negative regulator of hedgehog signaling)
- TUBG1 (tubulin gamma 1)

Genes annotated directly: located in, ISS; IEA (4):
- PKD2 (polycystin 2, transient receptor potential cation channel)
- MCHR1 (melanin concentrating hormone receptor 1)
- WDR19 (WD repeat domain 19)
- SSTR3 (somatostatin receptor 3)

Genes annotated directly: is active in, IBA (7):
- HYLS1 (HYLS1 centriolar and ciliogenesis associated)
- IFT88 (intraflagellar transport 88)
- ARL13B (ARF like GTPase 13B)
- TTC8 (tetratricopeptide repeat domain 8)
- IFT20 (intraflagellar transport 20)
- IFT122 (intraflagellar transport 122)
- ARL13A (ARF like GTPase 13A)

Shown not to apply (1):
- PCM1 (pericentriolar material 1): located in, IDA PMID:17574030

Further genes annotated to more specific terms (155):
ARL3, KIAA1549, RGS9, OPN5, NXNL1, PROM1, PDE6B, TTLL6, SPATA7, IQCB1, TULP1, STRC, IFT52, SAXO6, PCDHB13, PCDH15, ANK3, STX3, PDE6A, GNA11, PDE6G, CNGA1, BSG, CDC14A, GNB5,
PRCD, MAK, OPN1MW, PEX6, EXOC4, CEP290, KIFAP3, EYS, CNGA4, CETN1, OCRL, CCDC66, GUCA1A, CIB2, LYAR, KNCN, RSPH9, DHRS3, MYO7A, DYNLL2, GNGT1, GRK2, RHO, SPTBN5, TOPORS,
USH1G, OPN3, PCARE, USH2A, CERKL, STRCP1, GRK4, RCVRN, CNGA3, TSGA10IP, CNGA2, SMO, ATP1A4, CFAP96, PPEF2, PHLPP2, GRK1, GALR2, CEP250, CNGB1, PDC, PKHD1, GUCA1B, MAP1B, PDE6D,
OPN1LW, IFT57, GPR161, MKKS, GNB1, LCA5, SLC24A4, RPGRIP1L, RD3, TTLL4, RP1, RPGR, ENKD1, MERTK, MAP1A, MAGI2, PTGS1, ROM1, PTCH1, ABCA4, GNAQ, PCDHB15, VCAN, GUCY2F, ARR3,
RAB27A, OPN1MW2, GUCY2D, RGS9BP, PRPH2, NPY5R, RP1L1, SHANK2, MYRIP, CETN3, CDHR1, OPN1SW, RAC1, NPFFR1, PDE6C, PHYH, IFT80, MYO3B, CFAP410, USH1C, SLC24A2, C1orf115, ADCY3, ELMOD3, OPN1MW3,
GNAT2, GNAT3, HNF1A, PIP4K2A, PTCH2, IMPG1, RAB37, TBCC, CNGB3, TULP3, OPN4, INHA, NPHP1, CACNA1F, SDCCAG8, SLC24A1, CRB1, GRK7, WHRN, CETN2, PDE6H, GNAT1, GUCA1C, DCDC2, FAM161A,
MC4R, NAPEPLD, IFTAP, SAG, GRXCR1

GO term: non-motile cilium
A cilium which may have a variable array of axonemal microtubules but does not contain molecular motors.
Identifier: GO:0097730
Synonyms: immotile cilium; nonmotile cilium
Parent terms: is a cilium
Child terms with annotated genes: 9+0 non-motile cilium (154); 9+2 non-motile cilium (11); non-motile cilium membrane (10)
